microRNA set: B cell proliferation
Species: Mus musculus
Database: miEAA, miRPathDB GO Biological process mature

microRNAs (1):
- mmu-miR-3078-5p
